Disease: lethal congenital glycogen storage disease of heart
Species: Danio rerio
Database: Alliance of Genome Resources disease annotations
Description: A glycogen storage disease characterized by glycogenosis confined to the heart, hypoglycemia and cyanosis, and has material basis in autosomal dominant inheritance of heterozygous mutation in the gene encoding the noncatalytic gamma-2 subunit of AMP-activated protein kinase (PRKAG2) on chromosome 7q36.
Identifier: DOID:0090101
Synonyms: fatal congenital hypertrophic cardiomyopathy due to glycogenosis; fatal congenital hypertrophic cardiomyopathy due to GSD; fatal congenital nonlysosomal cardiac glycogenosis; glycogen storage disease of heart; phosphorylase kinase deficiency of heart
Parent terms: is a physical disorder; is a heart disease; is a glycogen storage disease
Evidence codes: IEA electronic annotation

Associated genes (4):
- prkag1 (protein kinase, AMP-activated, gamma 1 non-catalytic subunit): implicated via orthology, IEA based on SNF4 (Sce)
- prkag2a (protein kinase, AMP-activated, gamma 2 non-catalytic subunit a): implicated via orthology, IEA based on PRKAG2 (Hsa), SNF4 (Sce)
- prkag2b (protein kinase, AMP-activated, gamma 2 non-catalytic subunit b): implicated via orthology, IEA based on PRKAG2 (Hsa)
- prkag3a (protein kinase, AMP-activated, gamma 3a non-catalytic subunit): implicated via orthology, IEA based on SNF4 (Sce)
